# CERF complex

Organism: Homo sapiens
Source: Gene Ontology annotations
Aspect: cellular component
Evidence codes: IBA biological aspect of ancestor; IDA direct assay; IEA electronic annotation; IPI physical interaction; ISS sequence or structural similarity

An ISWI complex that contains an ATPase subunit of the ISWI family (specifically SNF2L in mammals, which contain two ISWI homologs) and a CECR2 homolog. In mammals, CERF is involved in regulation of transcription from RNA polymerase II promoters.

Genes annotated directly (4):
- CECR2 (CECR2 histone acetyl-lysine reader): part of, IDA PMID:15640247; IPI PMID:15640247; IEA; IBA
- LUZP1 (leucine zipper protein 1): part of, ISS; IEA
- SMARCA1 (SNF2 related chromatin remodeling ATPase 1): part of, IDA PMID:15640247; IPI PMID:15640247
- SMARCA5 (SNF2 related chromatin remodeling ATPase 5): part of, IEA

Identifier: GO:0090537
Parent terms: is a ISWI-type complex
